Organism: Gallus gallus
Source: miRDB v6.0
Method: targets predicted by MirTarget, scored from 50 to 100; a score above 80 is most likely real

Predicted targets, score 80 to 90 (9):
PITX3, CDK6, DNM3, P2RY12, MMRN1, LGALS1B, TRIM67, CPEB2, ADAM23

Predicted targets, score 90 to 100 (5):
RBBP8NL, KBTBD2, TM9SF3, NAA15, HNRNPR

Transcript models since retired from RefSeq, score 80 or more (12):
XM_015288705, XM_015297545, XM_015297546, XM_015276601, XM_004947093, XM_004943196, XM_015290423, XM_015297543, XM_004943194, XM_004943195, XM_015285685, XM_003641652

microRNA: gga-miR-1583
